Organism: Homo sapiens
Source: Harmonizome dataset ENCODE Transcription Factor Binding Site Profiles (part 1 of 3)
Set type: transcription factor binding site profile
Association: gene-transcription factor binding site profile associations by binding of transcription factor near transcription start site of gene in cell line
Measurement: transcription factor DNA-binding by ChIP-seq

Genes (7231):
A2ML1, AAA1, AAAS, AADAT, AAMDC, AAMP, AANAT, AARS2, AARSD1, AASDHPPT, AASS, ABCA1, ABCA15P, ABCA17P, ABCA2, ABCA3, ABCA4, ABCB10, ABCB6, ABCB7, ABCB8, ABCC1, ABCC10, ABCC11, ABCC4,
ABCC5, ABCD1, ABCD2, ABCD4, ABCE1, ABCF2, ABHD1, ABHD14A, ABHD14A-ACY1, ABHD14B, ABHD15, ABHD17C, ABHD18, ABHD3, ABHD4, ABHD5, ABHD6, ABHD8, ABI1, ABITRAM, ABL1, ABLIM3, ABR, ABT1, ABTB2,
ABTB3, ACAA1, ACAD10, ACAD11, ACAD8, ACADVL, ACAP3, ACAT2, ACBD4, ACBD5, ACBD6, ACCS, ACER2, ACER3, ACHE, ACIN1, ACKR3, ACO2, ACOT1, ACOT11, ACOT13, ACOT2, ACOT7, ACOX1, ACOX2,
ACP2, ACRV1, ACSF2, ACSL3, ACSL5, ACSM1, ACSS1, ACSS2, ACSS3, ACTB, ACTG1, ACTL10, ACTL6A, ACTL7B, ACTL8, ACTL9, ACTN1, ACTR1A, ACTR1B, ACTR3B, ACTR3C, ACTR8, ACVR1, ACVR1C, ACY1,
ACYP2, ADAM11, ADAM12, ADAM15, ADAM17, ADAM32, ADAM9, ADAMTS1, ADAMTS10, ADAMTS16, ADAMTS17, ADAMTS19, ADAMTS3, ADAMTS4, ADAMTS6, ADAMTS7, ADAMTSL2, ADAMTSL4, ADAMTSL5, ADAP1, ADAP2, ADAT1, ADCK1, ADCK5, ADCY1,
ADD2, ADGRA1, ADGRA3, ADGRB2, ADGRG3, ADGRG6, ADIRF, ADISSP, ADK, ADM, ADNP, ADORA1, ADORA2B, ADPGK, ADPRM, ADPRS, ADRA1A, ADRA1B, ADRA1D, ADRA2A, ADRA2B, ADRA2C, ADRB3, ADRM1, ADSL,
ADSS1, ADSS2, AFDN, AFDN-DT, AFF1, AFG3L2, AFMID, AFP, AFTPH, AGA, AGAP1, AGAP2, AGAP3, AGBL1, AGBL2, AGBL3, AGBL5, AGER, AGFG1, AGMAT, AGO1, AGO2, AGPAT5, AGRN, AGT,
AGTRAP, AGXT, AHCY, AHCYL1, AHNAK, AHSA1, AHSA2P, AHSG, AIDA, AIF1L, AIFM1, AIG1, AIMP2, AIPL1, AIRIM, AJAP1, AJM1, AJUBA, AK3, AK9, AKAP1, AKAP8L, AKIRIN2, AKR1B1, AKR1B15,
AKR1C2, AKR7A2P1, AKT1, ALAD, ALCAM, ALDH18A1, ALDH1A2, ALDH1B1, ALDH3A2, ALDH3B1, ALDH5A1, ALDH7A1, ALDH9A1, ALDOC, ALG10, ALG10B, ALG11, ALG13, ALG1L1P, ALG2, ALG3, ALG5, ALG6, ALG8, ALG9,
ALK, ALKBH1, ALKBH2, ALKBH5, ALKBH8, ALOX12P2, ALOXE3, ALPK3, ALPL, ALS2, ALS2CL, AMBP, AMDHD1, AMDHD2, AMER1, AMFR, AMIGO2, AMIGO3, AMOTL2, AMPD3, AMT, AMZ1, ANAPC1, ANAPC10, ANAPC2,
ANG, ANGEL1, ANGPT2, ANGPTL4, ANGPTL5, ANK3, ANKAR, ANKIB1, ANKLE1, ANKMY1, ANKMY2, ANKRD10, ANKRD11, ANKRD13B, ANKRD13D, ANKRD16, ANKRD17, ANKRD18A, ANKRD18B, ANKRD18DP, ANKRD19P, ANKRD2, ANKRD20A11P, ANKRD20A2P, ANKRD20A3P,
ANKRD20A5P, ANKRD26P3, ANKRD30BL, ANKRD31, ANKRD34A, ANKRD36, ANKRD36B, ANKRD37, ANKRD39, ANKRD40, ANKRD42, ANKRD46, ANKRD49, ANKRD50, ANKRD52, ANKRD53, ANKRD6, ANKRD63, ANKRD9, ANKS6, ANO3, ANO5, ANO6, ANO9, ANP32B,
ANP32E, ANTKMT, ANTXR1, ANTXR2, ANXA11, ANXA2P2, ANXA2R, ANXA4, ANXA5, ANXA6, ANXA7, AOC2, AOX1, AP1AR, AP1B1P1, AP1G2, AP1S3, AP2A2, AP2M1, AP3B1, AP3M1, AP3M2, AP3S1, AP4B1, AP4E1,
AP5S1, APAF1, APBA1, APBA2, APBA3, APBB2, APC, API5, APLF, APLN, APLP2, APMAP, APOA1, APOA4, APOA5, APOB, APOBEC1, APOBEC3B, APOBEC3F, APOC3, APOD, APOE, APOF, APOL2, APOL4,
APOL5, APOM, APOO, APP, APRT, AQP11, AQP3, AQP6, AQP7, AQP8, AQR, ARAF, ARAP1, ARB2A, ARF1, ARF3, ARF4, ARF5, ARF6, ARFGAP2, ARFGEF2, ARFIP1, ARFRP1, ARG2, ARHGAP12,
ARHGAP19, ARHGAP19-SLIT1, ARHGAP22, ARHGAP26, ARHGAP27, ARHGAP29, ARHGAP4, ARHGAP40, ARHGAP42, ARHGAP5, ARHGAP5-AS1, ARHGDIA, ARHGEF12, ARHGEF16, ARHGEF17, ARHGEF2, ARHGEF3, ARHGEF39, ARHGEF40, ARID1B, ARID2, ARID4B, ARIH1, ARIH2, ARIH2OS,
ARK2N, ARL15, ARL2, ARL2-SNX15, ARL2BP, ARL3, ARL4A, ARL5C, ARL6IP1, ARL6IP6, ARL8B, ARMC10, ARMC12, ARMC5, ARMCX5, ARMCX5-GPRASP2, ARMCX6, ARMH3, ARPC1A, ARPC3, ARPC5, ARPC5L, ARRB1, ARRB2, ARRDC3,
ARSA, ARSI, ARSK, ART4, ARTN, ARV1, ARVCF, ASAH1, ASAP1-IT1, ASAP2, ASAP3, ASB13, ASB16, ASB6, ASB8, ASB9P1, ASCC2, ASF1A, ASF1B, ASGR1, ASIC1, ASNSD1, ASPHD1, ASRGL1, ASS1,
ASTL, ASXL1, ASXL2, ATAD1, ATAD2, ATAD2B, ATCAY, ATF1, ATF4, ATF7IP, ATG101, ATG12, ATG13, ATG16L1, ATG16L2, ATG2A, ATL1, ATL2, ATM, ATMIN, ATN1, ATOH7, ATOH8, ATOSA, ATOSB,
ATOX1, ATP11A, ATP1A1, ATP1B1, ATP1B3, ATP2B2, ATP2B4, ATP5F1D, ATP5F1E, ATP5MC2, ATP5MC3, ATP5ME, ATP5MG, ATP5MJ, ATP5MK, ATP6V0A1, ATP6V0B, ATP6V0C, ATP6V0CP3, ATP6V0D1, ATP6V0E1, ATP6V0E2, ATP6V1A, ATP6V1D, ATP6V1F,
ATP6V1G1, ATP6V1G2, ATP6V1H, ATP7A, ATP7B, ATP8B2, ATP8B3, ATP9A, ATXN1, ATXN2L, ATXN3, ATXN7L1, ATXN7L2, ATXN7L3, ATXN7L3B, AURKAIP1, AVIL, AVPI1, AVPR1A, AVPR1B, AXIN2, AZGP1P1, AZI2, AZIN1, B2M,
B3GALNT2, B3GALT4, B3GALT6, B3GAT2, B3GLCT, B3GNT7, B4GALNT1, B4GALT3, B4GALT4, B4GALT6, B4GALT7, BABAM2, BACE1, BAD, BAG1, BAG2, BAG3, BAHCC1, BAIAP2L1, BAK1, BAMBI, BANK1, BANP, BARX2, BASP1,
BASP1-AS1, BATF2, BATF3, BAZ1A, BAZ2A, BBIP1, BBOX1, BBS10, BBS12, BBS4, BBS5, BCAM, BCAP29, BCAP31, BCAR3, BCAS1, BCAS4, BCL11A, BCL11B, BCL2, BCL2L1, BCL2L10, BCL2L11, BCL2L12, BCL2L13,
BCL2L14, BCL6B, BCL7C, BCLAF1, BCO2, BCOR, BCORP1, BCR, BCRP2, BCS1L, BDH2, BDNF-AS, BDP1, BECN1, BEND3, BEND6, BEST4, BEX5, BGN, BHLHE40, BHLHE41, BHMT, BICD1, BICD2, BICDL1,
BICDL2, BICDL3P, BICRA, BICRAL, BIK, BIRC2, BIRC3, BIRC7, BIVM, BKGD, BLCAP, BLID, BLM, BLOC1S2, BLOC1S3, BLOC1S4, BLOC1S5, BLOC1S5-TXNDC5, BLTP2, BLTP3A, BLVRB, BMF, BMP1, BMP2K, BMP4,
BMPER, BMPR1A, BNIP1, BNIP2, BNIP3, BNIP3L, BOD1, BOD1L1, BOLA3, BOLA3-DT, BOLL, BORCS5, BPGM, BPI, BPIFA2, BPNT1, BPTF, BRAF, BRAP, BRAT1, BRCA1, BRD3OS, BRD4, BRD8, BRF2,
BRI3BP, BRIX1, BRK1, BRMS1L, BROX, BRPF1, BRPF3, BRSK2, BRWD1, BRWD1-AS1, BRWD3, BTBD1, BTBD17, BTBD18, BTBD19, BTBD7, BTC, BTD, BTF3, BTG1, BTG2, BTN2A1, BTN2A3P, BTN3A2, BTRC,
BUD31, BYSL, BZW1, BZW2, C10orf90, C11orf16, C11orf24, C11orf52, C11orf86, C12orf42, C12orf56, C12orf57, C12orf71, C14orf119, C14orf132, C14orf93, C15orf40, C15orf61, C16orf86, C16orf95, C17orf100, C17orf58, C17orf75, C18orf54, C19orf12,
C19orf25, C1GALT1, C1orf115, C1orf174, C1orf210, C1orf220, C1orf35, C1orf50, C1orf52, C1orf56, C1QB, C1QBP, C1QC, C1QL1, C1QL3, C1QL4, C1QTNF12, C1R, C1RL, C1RL-AS1, C1S, C20orf141, C20orf203, C20orf204, C20orf96,
C21orf58, C22orf31, C2CD2, C2CD3, C2CD4A, C2CD5, C2orf42, C2orf66, C2orf76, C3orf18, C3orf36, C3orf49, C3orf70, C3orf80, C4BPB, C4orf46, C5AR1, C5orf15, C5orf22, C6orf52, C6orf89, C7orf25, C7orf57, C8G, C9orf163,
C9orf40, C9orf50, CA1, CA11, CA13, CA14, CA2, CA5A, CAAP1, CAB39, CAB39L, CABLES2, CABP1, CACFD1, CACNA1F, CACNA1S, CACNB3, CACNG7, CACYBP, CADM1, CADM2, CADPS, CADPS2, CAGE1, CALB2,
CALCB, CALHM5, CALM2, CALML5, CALR, CAMK2D, CAMLG, CAMTA2, CANX, CAP1, CAPN1, CAPN10, CAPN11, CAPN5, CAPN7, CAPNS1, CAPRIN2, CAPSL, CAPZA2, CARD9, CARHSP1, CARINH, CARM1, CARMIL1, CARMIL2,
CARNMT1, CARS1, CASK, CASKIN1, CASKIN2, CASP10, CASP2, CASP3, CASP6, CASP7, CASP8, CASP9, CASQ1, CAST, CASTOR3P, CATIP, CATSPER4, CATSPERD, CATSPERG, CATSPERZ, CAV1, CAVIN2, CBFB, CBL, CBLL1,
CBLN2, CBLN3, CBR4, CBX1, CBX2, CBX3, CBX4, CBX6, CBY1, CBY2, CC2D1B, CC2D2B, CCBE1, CCDC107, CCDC110, CCDC124, CCDC127, CCDC137, CCDC142, CCDC144A, CCDC144BP, CCDC144CP, CCDC148, CCDC149, CCDC150,
CCDC159, CCDC163, CCDC171, CCDC175, CCDC178, CCDC18, CCDC24, CCDC28A, CCDC38, CCDC39, CCDC42, CCDC43, CCDC47, CCDC59, CCDC6, CCDC63, CCDC66, CCDC69, CCDC7, CCDC71L, CCDC73, CCDC80, CCDC83, CCDC85A, CCDC85B,
CCDC85C, CCDC87, CCDC88B, CCDC88C, CCDC90B, CCDC92, CCDC93, CCDC97, CCDC9B, CCER1, CCKBR, CCL1, CCL16, CCL20, CCL23, CCL27, CCN1, CCN2, CCN3, CCNA2, CCNB1, CCNB1IP1, CCNB2, CCNDBP1, CCNE2,
CCNF, CCNK, CCNL2, CCNP, CCNT1, CCNT2, CCNYL1, CCP110, CCPG1, CCR1, CCR10, CCR5, CCRL2, CCS, CCSER2, CCT2, CCT3, CCT4, CCT6A2P, CCT6A3P, CCT7, CCZ1, CCZ1B, CD14, CD160,
CD164, CD209, CD22, CD24, CD274, CD276, CD2BP2, CD300LB, CD300LG, CD320, CD38, CD55, CD58, CD6, CD80, CD81, CD82, CD83, CD8A, CDADC1, CDAN1, CDC123, CDC14A, CDC14B, CDC20,
CDC20B, CDC25B, CDC26, CDC34, CDC37, CDC37L1, CDC40, CDC42BPA, CDC42BPB, CDC42BPG, CDC42EP1, CDC42EP2, CDC42EP4, CDC42SE1, CDC42SE2, CDC7, CDC73, CDCA4, CDCA8, CDH1, CDH2, CDH22, CDH3, CDHR2, CDIPT,
CDK10, CDK11A, CDK11B, CDK13, CDK14, CDK17, CDK2AP1, CDK3, CDK5, CDK5RAP1, CDK5RAP3, CDK8, CDK9, CDKL4, CDKN1A, CDKN2A, CDKN2A-AS1, CDKN2AIP, CDKN2B, CDKN2B-AS1, CDKN2C, CDKN3, CDON, CDPF1, CDR2,
CDR2L, CDRT15P3, CDS1, CDS2, CDV3, CDX1, CDYL2, CEACAM1, CEACAM3, CEACAM5, CEACAM6, CEACAM8, CEBPA, CEBPB, CEBPD, CEBPE, CEBPG, CECR3, CELF1, CELF3, CELSR1, CELSR2, CELSR3, CEMIP, CEMIP2,
CEMP1, CENATAC, CEND1, CENPA, CENPB, CENPH, CENPL, CENPM, CENPN, CENPO, CENPS, CENPS-CORT, CEP104, CEP120, CEP126, CEP135, CEP152, CEP162, CEP20, CEP350, CEP43, CEP57, CEP57L1, CEP70, CEP85,
CEP95, CERCAM, CERK, CERS1, CES3, CES4A, CETN4P, CFAP126, CFAP157, CFAP184, CFAP20, CFAP210, CFAP251, CFAP276, CFAP299, CFAP410, CFAP418, CFAP43, CFAP52, CFAP58, CFAP61, CFAP68, CFAP69, CFAP73, CFAP77,
CFAP90, CFAP95, CFAP97D1, CFL1, CFL1P1, CFL2, CFLAR, CFLAR-AS1, CFP, CGB1, CGB2, CGB7, CGNL1, CGRRF1, CHAF1A, CHAMP1, CHCHD10, CHCHD4, CHCHD5, CHCHD6, CHCT1, CHD1L, CHD2, CHD4, CHD6,
CHD9, CHDH, CHEK1, CHEK2, CHGB, CHLSN, CHMP1A, CHMP1B, CHMP3, CHMP4A, CHMP4C, CHMP5, CHMP6, CHP1, CHPT1, CHRM1, CHRNA1, CHRNA3, CHRNA5, CHRNA7, CHRND, CHRNE, CHST11, CHST12, CHST13,
CHST14, CHST15, CHST7, CHUK, CIAO1, CIAO2A, CIAO3, CIART, CIB1, CIB2, CILK1, CILP, CIMAP3, CIMIP2A, CIMIP2C, CIMIP5, CIMIP6, CIROZ, CISD3, CISH, CITED2, CITED4, CIZ1, CKAP2L, CKB,
CKLF, CKLF-CMTM1, CKS1B, CKS2, CLASP2, CLCF1, CLCN2, CLCN3, CLCNKB, CLDN1, CLDN2, CLDN23, CLDN4, CLDN6, CLDN9, CLEC11A, CLEC12B, CLEC14A, CLEC16A, CLGN, CLIP1, CLN3, CLN6, CLOCK, CLPB,
CLSPN, CLSTN1, CLSTN3, CLTA, CLTB, CLU, CLUHP3, CLUL1, CLYBL, CMC2, CMKLR1, CMPK1, CMPK2, CMSS1, CMTM2, CMTM3, CMTM4, CMTM8, CNDP2, CNEP1R1, CNIH1, CNKSR1, CNMD, CNN3, CNNM1,
CNNM2, CNNM3, CNNM4, CNOT10, CNOT11, CNOT12, CNOT4, CNOT6L, CNOT8, CNPPD1, CNPY1, CNPY2, CNPY3, CNTD1, CNTFR, CNTN4, CNTNAP1, CNTNAP4, CNTROB, COA3, COBL, COBLL1, COCH, COG1, COG2,
COG3, COG8, COIL, COL11A1, COL12A1, COL13A1, COL14A1, COL16A1, COL1A1, COL1A2, COL20A1, COL21A1, COL22A1, COL23A1, COL26A1, COL27A1, COL5A2, COL6A4P1, COL8A2, COL9A2, COL9A3, COLCA1, COLGALT1, COLGALT2, COMMD2,
COMMD6, COMMD7, COMMD8, COMTD1, COP1, COPE, COPS4, COPS5, COPS7B, COPS8, COPZ1, COPZ2, COQ10A, COQ10B, COQ2, COQ5, COQ6, CORIN, CORO1C, CORO2A, CORO7, CORO7-PAM16, COX11, COX14, COX15,
COX18, COX20, COX5B, COX6A1, COX6C, COX7A2L, COX7B, COX8C, COXFA4L2, COXFA4L3, CPA1, CPB2, CPE, CPEB3, CPEB4, CPED1, CPLANE1, CPLANE2, CPN2, CPNE1, CPNE2, CPNE3, CPNE4, CPNE8, CPPED1,
CPS1-IT1, CPSF1, CPSF3, CPSF4L, CPSF7, CPVL, CPXM1, CPZ, CR2, CRABP2, CRAT, CRB2, CRBN, CRCP, CREB1, CREB3, CREB3L2, CREB3L4, CREB5, CREBZF, CREG2, CRELD1, CREM, CRH, CRIM1,
CRIP1, CRIP3, CRIPT, CRISPLD1, CRK, CRKL, CRLF3, CRMA, CRPPA, CRTC1, CRY1, CRY2, CRYAA, CRYBB2P1, CRYBG1, CRYGB, CRYM, CRYZ, CSDE1, CSF3, CSHL1, CSK, CSMD3, CSNK1A1, CSNK1G1,
CSNK2A2, CSPP1, CSRNP1, CSRP2, CST9, CSTB, CSTF2, CSTF3, CT45A1, CT45A6, CT62, CTCF, CTCFL, CTDNEP1, CTDP1, CTDSPL2, CTHRC1, CTIF, CTNNA1, CTNNA2, CTNNA3, CTNNBIP1, CTR9, CTRL, CTSA,
CTSB, CTSL, CTSO, CTTNBP2NL, CTXN1, CUL5, CUTA, CUTC, CUX1, CX3CL1, CXADR, CXCL12, CXCR3, CXCR4, CXCR5, CXorf58, CXorf66, CXXC1, CXXC5, CYB561, CYB561D1, CYB5A, CYB5D1, CYB5R1, CYB5R4,
CYC1, CYFIP2, CYP1A1, CYP1B1, CYP20A1, CYP26A1, CYP27B1, CYP3A4, CYP3A7, CYP46A1, CYP4A11, CYP4F12, CYP4V2, CYP51A1, CYREN, CYRIB, CYSTM1, CYTH1, D2HGDH, DAAM1, DAAM2, DAB1, DAB2, DACT3, DAD1,
DAGLA, DAGLB, DALRD3, DAPK1, DAPK2, DAPK3, DARS2, DAZAP1, DBI, DBIL5P, DBNDD1, DBP, DCAF11, DCAF12, DCAF13, DCAF17, DCAF5, DCBLD1, DCC, DCK, DCLK3, DCLRE1A, DCLRE1B, DCLRE1C, DCTD,
DCTN1, DCTN2, DCTN5, DCTN6, DCTPP1, DCUN1D2, DCUN1D3, DCUN1D4, DCXR, DDAH1, DDAH2, DDB1, DDB2, DDHD1, DDHD2, DDI2, DDIAS, DDIT3, DDIT4, DDOST, DDX1, DDX10, DDX11, DDX11L10, DDX11L2,
DDX18, DDX19B, DDX20, DDX21, DDX23, DDX27, DDX31, DDX39B, DDX3X, DDX42, DDX46, DDX47, DDX49, DDX5, DDX55, DDX6, DDX60, DEAF1, DECR1, DECR2, DEF6, DEF8, DEFB121, DEFB123, DEFB132,
DEK, DEMA1, DENND1A, DENND1C, DENND2C, DENND3, DENND4B, DENND6B, DENR, DEPDC1, DEPDC1B, DEPP1, DEPTOR, DESI2, DET1, DEXI, DFFB, DGAT1, DGAT2, DGCR6, DGKA, DGKE, DGKH, DHCR24, DHDH,
DHFR, DHODH, DHRS1, DHRS12, DHRS13, DHRS2, DHRS3, DHRS4, DHRS4-AS1, DHRS4L1, DHRS7, DHTKD1, DHX29, DHX34, DHX35, DHX8, DHX9, DIAPH1, DIAPH2, DIP2A, DIP2B, DIPK1A, DIPK2A, DIRC3, DISP3,
DKK1, DKK2, DKKL1, DLAT, DLEC1, DLEU1, DLG4, DLK2, DLL3, DLL4, DLX1, DLX2, DLX3, DLX6, DMAC2, DMAC2L, DMAP1, DMC1, DMKN, DMTN, DMXL2, DNAAF1, DNAAF10, DNAAF2, DNAAF3,
DNAAF9, DNAH10, DNAH7, DNAI4, DNAI7, DNAJB1, DNAJB14, DNAJB2, DNAJB8-AS1, DNAJC1, DNAJC11, DNAJC15, DNAJC16, DNAJC17, DNAJC22, DNAJC6, DNAJC7, DNAJC9, DNAJC9-AS1, DNASE1, DNASE1L3, DNER, DNLZ, DNM1, DNM2,
DNMBP, DNMT3A, DNPEP, DNPH1, DNTTIP1, DOC2GP, DOCK3, DOCK4, DOCK5, DOCK6, DOCK8, DOCK8-AS1, DOK2, DOP1A, DPAGT1, DPH1, DPH7, DPP3, DPP4, DPP8, DPP9, DPY19L1, DPY30, DPYSL5, DRAM1,
DRAXIN, DRC12, DRC2, DRC4, DRC8, DRD3, DROSHA, DSC2, DSCR9, DSEL, DSG2, DSN1, DTD1, DTD2, DTL, DTWD1, DTWD2, DTX4, DUSP1, DUSP11, DUSP12, DUSP13B, DUSP16, DUSP18, DUSP2,
DUSP23, DUSP28, DUSP3, DUSP4, DUSP5, DUSP7, DUSP9, DVL1, DYNC1LI2, DYNC2H1, DYNLL1, DYNLL2, DYNLT1, DYNLT2, DYNLT4, DYRK2, DYRK3, DYSF, DZIP1L, E2F1, E2F2, E2F3, E2F5, E4F1, EAF1,
EAPP, EARS2, ECD, ECE2, ECEL1, ECHDC2, ECI1, ECSIT, EDA, EDAR, EDEM1, EDEM2, EDN1, EDN2, EEA1, EEF1AKMT2, EEF2, EEF2K, EEFSEC, EEIG2, EEPD1, EFCAB11, EFCAB13, EFCAB7, EFHD1,
EFNA4, EFNB1, EFNB2, EFR3B, EGFEM1P, EGFLAM, EGLN2, EGR1, EGR2, EGR4, EHBP1L1, EHD1, EHD2, EHD3, EHD4, EI24, EID2, EID2B, EIF1, EIF1AX, EIF1AY, EIF1B, EIF2B2, EIF2B4, EIF2B5,
EIF2D, EIF2S1, EIF2S2, EIF2S3, EIF3F, EIF3G, EIF3J, EIF4E, EIF4E2, EIF4EBP1, EIF4EBP3, EIF4ENIF1, EIF5B, ELAPOR1, ELAPOR2, ELAVL3, ELF1, ELF3, ELF5, ELFN1, ELFN2, ELK4, ELL, ELL2, ELL3,
ELMO1, ELMO3, ELMOD2, ELN, ELOA, ELOA2, ELOF1, ELOVL1, ELOVL2, ELOVL4, ELOVL7, ELP1, ELP3, ELP5, ELP6, EMC9, EME2, EMID1, EML3, EML5, EML6, EMP2, EMSY, ENC1, ENDOG,
ENDOV, ENKD1, ENO1, ENO1-AS1, ENOPH1, ENOSF1, ENOX1, ENTPD4, ENTPD6, ENTREP2, EOGT, EOLA2, EOMES, EP400, EPAS1, EPB41L2, EPB41L4A, EPB41L4A-AS1, EPB41L4B, EPB41L5, EPB42, EPC1, EPC2, EPCIP-AS1, EPDR1,
EPHA1, EPHA10, EPHA2, EPHA4, EPHA5, EPHA6, EPHB1, EPHB2, EPHB3, EPHB4, EPHB6, EPHX1, EPM2AIP1, EPN3, EPO, EPOR, EPPIN, EPPIN-WFDC6, EPRS1, EPS8L2, EPX, ERAL1, ERBB2, ERBB3, ERBIN,
ERC1, ERC2, ERCC4, ERCC5, ERCC6, ERGIC1, ERI2, ERLIN1, ERLIN2, ERLN, ERMARD, ERMN, ERMP1, ERP27, ERP29, ESAM, ESCO1, ESD, ESM1, ESPL1, ESPN, ESR1, ESRP1, ESRP2, ESRRA,
ESS2, ESYT1, ESYT2, ETF1, ETFDH, ETFRF1, ETS2, ETV1, ETV7, EVA1C, EVC, EVC2, EVI5L, EXD1, EXD3, EXO1, EXOC3L4, EXOC8, EXOG, EXOSC1, EXOSC2, EXOSC3, EXOSC4, EXOSC6, EXOSC8,
EXT2, EXTL3, EYA1, EYA3, EZH1, F10, F11R, F2, F2R, F2RL1, F5, FA2H, FAABTP, FAAH2, FAAP100, FABP1, FABP3, FABP5, FADS1, FADS2, FADS6, FAF1, FAF2, FAHD2A, FAIM2,
FAM107A, FAM111A, FAM117A, FAM124A, FAM131C, FAM133B, FAM149B1, FAM151B, FAM156A, FAM161A, FAM161B, FAM162A, FAM167A, FAM167B, FAM171A2, FAM177A1, FAM177B, FAM184A, FAM193B, FAM194C, FAM199X, FAM201A, FAM20A, FAM215A, FAM216A,
FAM217B, FAM220A, FAM222A, FAM225A, FAM225B, FAM227B, FAM229B, FAM234A, FAM241A, FAM241B, FAM32A, FAM3C, FAM41C, FAM43A, FAM47E-STBD1, FAM50B, FAM53B, FAM66B, FAM66C, FAM66D, FAM76A, FAM76B, FAM78A, FAM78B, FAM89B,
FAM8A1, FAN1, FANCF, FANCI, FANCL, FANCM, FANK1, FARP1, FARS2, FASN, FASTKD4, FAT4, FATE1, FAXC, FAXDC2, FBH1, FBLN1, FBN3, FBRS, FBXL13, FBXL14, FBXL19-AS1, FBXL21P, FBXL8, FBXL9P,
FBXO11, FBXO16, FBXO17, FBXO2, FBXO30, FBXO31, FBXO32, FBXO33, FBXO34, FBXO38, FBXO4, FBXO42, FBXO43, FBXO44, FBXO46, FBXO48, FBXO6, FBXO7, FBXO9, FBXW5, FCGBP, FCHO2, FCHSD2, FCN3, FCSK,
FDPS, FDX1, FDXACB1, FEM1A, FEM1B, FEN1, FERMT1, FERMT2, FERMT3, FES, FFAR1, FFAR3, FGD6, FGF1, FGF16, FGF18, FGF2, FGF20, FGF7, FGF8, FGF9, FGFBP2, FGFBP3, FGFR1, FGFR2,
FGFR4, FHIP1A, FHIP2A, FHIT, FHOD1, FHOD3, FIBP, FICD, FIG4, FIGLA, FIGN, FIMP1, FIS1, FITM2, FJX1, FKBP10, FKBP11, FKBP3, FKBP4, FKBP5, FKBP7, FLII, FLJ21408, FLJ25758, FLJ33534,
FLJ36777, FLJ42351, FLJ42627, FLJ45513, FLNA, FLNB, FLRT2, FLRT3, FLT3LG, FLVCR1, FLVCR1-DT, FLVCR2, FMC1, FMNL3, FMO4, FMO5, FMOD, FNBP1, FNBP1L, FNDC1, FNDC3A, FNDC3B, FNDC4, FNDC5, FNDC8,
FNIP1, FNTB, FOSL2, FOXA1, FOXA2, FOXA3, FOXD2, FOXJ2, FOXJ3, FOXN2, FOXO1, FOXP4, FOXQ1, FOXS1, FPGS, FRA10AC1, FRAS1, FRAT1, FRAT2, FRG1BP, FRK, FRMD3, FRMD4B, FRMD5, FRMD6-AS1,
FRRS1, FRS2, FRS3, FRY, FRYL, FSAF1, FSBP, FSCB, FSCN1, FSCN2, FSD1L, FSIP2, FST, FSTL4, FTCD, FTCDNL1, FTO, FTSJ1, FTSJ3, FTX, FUBP1, FUCA1, FUCA2, FUNDC1, FUT2BP,
FUT8, FXN, FXR1, FXR2, FXYD1, FXYD3, FXYD5, FXYD7, FYB2, FYTTD1, FZD4, FZD5, FZD7, FZD8, G3BP1, GAA, GAB1, GAB2, GAB3, GAB4, GABARAP, GABBR2, GABPB2, GABRA5, GABRB1,
GABRE, GAD1, GADD45B, GADD45G, GAK, GAL3ST4, GALE, GALK1, GALNS, GALNT10, GALNT11, GALNT13, GALNT16, GALNT18, GALNT2, GALNT4, GALR2, GALR3, GALT, GAN, GAPVD1, GAREM1, GAREM2, GARIN1A, GART,
GAS1, GAS2, GAS2L1, GASK1B, GATA2, GATA3, GATA4, GATA6, GATAD1, GATAD2A, GATAD2B, GATB, GATD1, GATD3, GBA1LP, GBE1, GBX1, GBX2, GCFC2, GCG, GCH1, GCHFR, GCKR, GCLC, GCLM,
GDAP1L1, GDAP2, GDE1, GDF1, GDF15, GDF5, GDF7, GDF9, GDNF, GDPD1, GDPD2, GDPD3, GDPD5, GDPGP1, GEM, GEMIN4, GEMIN6, GFAP, GFER, GFI1, GFI1B, GFM1, GFM2, GFRA3, GGA1,
GGA2, GGA3, GGACT, GGCT, GGH, GGNBP1, GGNBP2, GGPS1, GGT3P, GGT5, GGT6, GGT7, GGTA1P, GGTLC2, GH1, GH2, GHDC, GHITM, GHR, GHRH, GHRLOS, GIGYF1, GIMAP1, GIMAP1-GIMAP5, GIMAP5,
GIMAP8, GINM1, GINS4, GIPC2, GIPC3, GJB4, GJC1, GJC3, GK5, GKAP1, GLCE, GLE1, GLI1, GLIPR1L1, GLIPR1L2, GLIS2, GLIS3-AS1, GLMN, GLOD4, GLOD5, GLP2R, GLRA1, GLRA2, GLTP, GLTPD2,
GLYCTK, GMFB, GMIP, GMPPA, GMPR, GMPS, GNA14, GNAI1, GNAS, GNAS-AS1, GNAT1, GNB1L, GNMT, GNPAT, GNPDA1, GNPDA2, GNPTAB, GOLGA1, GOLIM4, GOLPH3L, GOLT1A, GON7, GOPC, GORASP2, GOSR1,
GOT1, GOT1L1, GOT2, GP1BB, GP2, GPAA1, GPALPP1, GPAT4, GPATCH4, GPBP1L1, GPC6, GPCPD1, GPD1, GPER1, GPHA2, GPHN, GPKOW, GPLD1, GPN3, GPR108, GPR137C, GPR142, GPR156, GPR157, GPR160,
GPR17, GPR3, GPR35, GPR37L1, GPR55, GPR62, GPR68, GPR88, GPRASP2, GPRC5A, GPRC5B, GPS2, GPT, GPT2, GPX4, GPX8, GRAMD1C, GRB2, GREB1, GREB1L, GRHPR, GRIA4, GRIK2, GRIK4, GRIN2A,
GRIN3A, GRIN3B, GRK2, GRK4, GRK5, GRM8, GRN, GRPR, GRWD1, GRXCR2, GSAP, GSDMB, GSDMD, GSE1, GSPT1, GSS, GSTA1, GSTA4, GSTM3, GSTT1, GSTZ1, GTF2E2, GTF2F1, GTF2F2, GTF2H2C,
GTF2H2C_2, GTF2I, GTF3A, GTF3C2, GTF3C4, GTPBP1, GTPBP10, GTPBP4, GTSE1, GTSE1-DT, GUCY1A2, GUCY2EP, GUK1, GULP1, GUSBP1, GUSBP4, GUSBP5, GXYLT1, GYG1, GYG2P1, GYS1, H1-10, H1-10-AS1, H1-2, H2AC13,
H2AC15, H2AC20, H2AC21, H2AC25, H2AC4, H2AC6, H2AC7, H2AC8, H2AX, H2AZ1, H2AZ2, H2BC13, H2BC15, H2BC21, H2BC26, H2BC3, H2BC4, H2BC7, H2BC8, H2BC9, H3-3B, H3C10, H3C2, H3C3, H3C4,
H3C7, H4C16, H4C2, H4C3, H4C4, H4C5, H6PD, HACD1, HACD3, HACL1, HACL2, HADHA, HADHB, HAO2, HAPLN1, HAPLN2, HAPLN3, HAPSTR1, HAR1A, HARBI1, HARS1, HARS2, HAS2, HAS3, HASPIN,
HAUS3, HAUS4, HAUS6, HAUS7, HAX1, HBEGF, HBP1, HBQ1, HCAR1, HCG25, HCN1, HCN2, HCN3, HCRT, HCRTR1, HDAC10, HDAC3, HDAC4, HDAC5, HDAC7, HDDC3, HDHD2, HDHD5, HDLBP, HEATR3

Gene list: CTCF_HepG2_hg19_1
